# Delta24-sterol reductase activity

Organism: Arabidopsis thaliana
Source: Gene Ontology annotations
Aspect: molecular function
Evidence codes: IEA electronic annotation

Catalysis of the reaction: NADP+ + 5-alpha-cholest-7-en-3-beta-ol = NADPH + H+ + 5-alpha-cholesta-7,24-dien-3-beta-ol.

Genes annotated directly (1):
- DWF1 (cell elongation protein / DWARF1 / DIMINUTO (DIM)): enables, IEA

Identifier: GO:0050614
Synonyms: D24-sterol reductase activity
Parent terms: is a oxidoreductase activity, acting on the CH-CH group of donors, NAD or NADP as acceptor
